Transcription factor: MOT1 (DNA-binding ATPase)
Species: Saccharomyces cerevisiae
Database: TFLink, small- and large-scale evidence

Targets (203):
ACH1, ACO2, ADH1, ADY4, AIM25, AIM29, ARA2, ARB1, ARG80, ARO3, ASI1, ASN2, ATG27, ATO2, BAP2, BCH2, BMT5, BUR6, CBT1, CCW22, CDC14, CDC42, CIN8, CIT1, CIT3,
CLB5, CLB6, CLU1, COG8, COQ6, CTK2, CTO1, CYC8, CYR1, DCD1, DCV1, DIA3, DUR1, EGH1, ENV9, ERG6, ERV14, ERV15, FBP1, FCF1, FRE8, GCD6, GCN20, GIS4, GLD1,
GMC1, GND2, GPH1, HIS2, HIT1, HKR1, HTZ1, HYM1, IDH1, IDH2, INP2, IRC20, ISA1, KAE1, KAR2, LEU2, LEU4, LST8, MCM3, MDH2, MET4, MIC19, MIP6, MLH2, MNT3,
MRPL10, MRPL3, MSH4, MSS1, NCE103, NDJ1, NMA1, NPR3, NUP2, OLE1, OST5, PAN1, PBS2, PCL1, PCL5, PDR15, PDS5, PEX25, PEX27, PHM8, PLB3, PMT7, POL32, POR1, PPT1,
PRE1, PRK1, PRP6, PSA1, PTP3, PTR3, PUB1, PUG1, RAD16, RCK2, RHB1, RKR1, RPA135, RPC17, RPL17B, RPL26A, RPL36B, RPN4, RPS0B, RPT2, RSM26, SDS23, SEC7, SGT2, SIS1,
SIS2, SKN1, SLU7, SNQ2, SPO20, SPO24, SRL1, SSM4, STE6, TAD2, TAL1, TCB1, TCM62, THI20, THI4, TIF4631, TIM10, TIM13, TOG1, TPO1, TRM12, TRM13, TSR4, TY1A-A, TY1A-DR2,
TY1A-DR3, TY1A-DR5, TY1A-GR3, TY1A-LR3, TY1A-LR4, TY1A-ML1, TY1A-ML2, TY1A-MR1, TY1A-NL1, TY1A-NL2, TY1A-OL, TY1A-OR, TY1A-PR1, TY1B-DR3, TY1B-DR5, TY1B-GR3, TY1B-LR3, TY1B-ML1, TY1B-ML2, TY1B-MR1, TY1B-NL1, TY1B-NL2, TY1B-OL, TY1B-OR, TY1B-PR1,
TY2A-DR1, TY2A-F, TY2A-OR1, TY2B-DR1, TY2B-F, TY2B-OR1, TY3A-G, TY3B-G, TY4A-H, TY4A-J, TY4B-H, TYW3, UBA2, UFO1, URA1, URA10, UTP22, VMA3, VPS53, VPS71, YAP1, YAP3, YKU80, YME2, YOP1,
YRF1-6, YVC1, ZPR1
